# Excitatory neuron, Cortex

Organism: Mus musculus
Source: CellMarker 2.0
Tissue: Cortex
Condition: normal

Marker genes (2):
- Neurod6 (neurogenic differentiation 6): experiment (PMID 32868927)
- Neurod2 (neurogenic differentiation 2): experiment (PMID 32868927)

Cell Ontology: CL:0008030
Papers: Massively parallel and time-resolved RNA sequencing in single cells with scNT-seq. Nature methods 2020 (PMID 32868927)
